Organism: Gallus gallus
Source: miRDB v6.0
Method: targets predicted by MirTarget, scored from 50 to 100; a score above 80 is most likely real

Predicted targets, score 90 to 100 (3):
KIF3B, PSMD14, SNX24

Transcript models since retired from RefSeq, score 80 or more (1):
- XM_015280793

microRNA: gga-miR-12242-3p
